tongue papilla epithelium
Mus musculus, Alliance of Genome Resources curated wild-type expression

Identifier: EMAPA:35869
Parent terms: is a tongue epithelium; part of tongue papillae
Aspect: anatomical structure

Genes expressed here (5):
- Krt14 (keratin 14): (TS28, immunohistochemistry) PMID:19038788
- Sox2 (SRY (sex determining region Y)-box 2): (TS28, immunohistochemistry) PMID:19038788
- Trp63 (transformation related protein 63): (TS28, immunohistochemistry) PMID:19038788
- Krt5 (keratin 5): (TS28, immunohistochemistry) PMID:19038788
- Tlx1 (T cell leukemia, homeobox 1): (TS28, RNA in situ) PMID:7908826
